Transforming growth factor beta 1 (TGFB1)
Therapeutic Target Database, successful target

Gene: TGFB1
Synonyms: Transforming growth factor beta-1 proprotein; Transforming growth factor beta-1; TGFB; TGF-beta1; TGF-beta 1
Class: Growth factor
Function: Transforming growth factor beta-1 proprotein: Precursor of the Latency-associated peptide (LAP) and Transforming growth factor beta-1 (TGF-beta-1) chains, which constitute the regulatory and active subunit of TGF-beta-1, respectively.

Drugs by highest clinical status
Approved: Pirfenidone (modulator)
IND submitted: A435
Phase 3: TG-C (modulator)
Phase 2/3: LY2157299 (inhibitor)
Phase 2: Disitertide (inhibitor)
Phase 1: ACE-1334; SRK-181; ABBV-151
Discontinued in Phase 2: Mannose phosphate (modulator)
Investigative: ART-144 (modulator)
